# regulation of synapse structural plasticity (GO:0051823)

Organism: Drosophila melanogaster
Source: FlyEnrichr library GO Biological Process GeneRIF Predicted zscore
Set type: genes predicted for the term from their co-expression with genes already linked to it

Genes (12):
Abp1, Brf, cos, DIP2, disp, drosha, enok, Nup153, Polr2A, Sfmbt, Snap24, Tak1
